Gene list: Urban Cutaneous Leishmaniasis
Species: Homo sapiens
Database: Harmonizome dataset DisGeNET Gene-Disease Associations
Link: https://www.disgenet.org/browser/0/1/0/C0086541
Set type: disease
Association: gene-disease associations curated from genetic association studies
Measurement: genetic association by data aggregation from genome-wide association and other genetic association studies

Genes (13):
CD1A HSPA4 IL1B GCLC AQP1 TNF CCL2 MMP2 GCLM CXCL8 IL10 IL4 IFNG
